Organism: Homo sapiens
Source: Harmonizome dataset GO Biological Process Annotations 2015
Set type: biological process

Genes (16):
- IL12B (interleukin 12B)
- SEMA4A (semaphorin 4A)
- IL18R1 (interleukin 18 receptor 1)
- LEF1 (lymphoid enhancer binding factor 1)
- RC3H1 (ring finger and CCCH-type domains 1)
- FOXP1 (forkhead box P1)
- GATA3 (GATA binding protein 3)
- ATP7A (ATPase copper transporting alpha)
- RORC (RAR related orphan receptor C)
- RC3H2 (ring finger and CCCH-type domains 2)
- RORA (RAR related orphan receptor A)
- RELB (RELB proto-oncogene, NF-kB subunit)
- BATF (basic leucine zipper ATF-like transcription factor)
- IL4 (interleukin 4)
- BCL3 (BCL3 transcription coactivator)
- PTGER4 (prostaglandin E receptor 4)

Gene set: t-helper cell differentiation
The process in which a relatively unspecialized thymocyte acquires specialized features of a T-helper cell. (Gene Ontology, GO_0042093)
Link: http://amigo.geneontology.org/amigo/term/GO:0042093
